# lipoprotein particle receptor activity

Organism: Canis lupus familiaris
Source: Gene Ontology annotations
Aspect: molecular function
Evidence codes: IEA electronic annotation

Combining with a lipoprotein particle and delivering the lipoprotein particle into the cell via endocytosis. A lipoprotein particle, also known as a lipoprotein, is a clathrate complex consisting of a lipid enwrapped in a protein host without covalent binding in such a way that the complex has a hydrophilic outer surface consisting of all the protein and the polar ends of any phospholipids.

Genes annotated directly (1):
- APOBR (apolipoprotein B receptor): enables, IEA

Further genes annotated to more specific terms (12):
CD36, CXCL16, ILDR1, LRP1, LRP10, LRP1B, LRP6, LRP8, OLR1, STAB1, STAB2, VLDLR

Identifier: GO:0030228
Synonyms: lipoprotein receptor activity
Parent terms: is a cargo receptor activity
Child terms with annotated genes: low-density lipoprotein particle receptor activity (10); very-low-density lipoprotein particle receptor activity (3); high-density lipoprotein particle receptor activity (1); oxidised low-density lipoprotein particle receptor activity (1)
